# DNA ligase (ATP) activity

Organism: Candidozyma auris
Source: Gene Ontology annotations
Aspect: molecular function
Evidence codes: IEA electronic annotation

Catalysis of the reaction: ATP + deoxyribonucleotide(n) + deoxyribonucleotide(m) = AMP + diphosphate + deoxyribonucleotide(n+m).

Genes annotated directly (2):
- CJI97_000922: enables, IEA
- CJI97_002901: enables, IEA

Identifier: GO:0003910
Parent terms: is a DNA ligase activity
